# GOBP_RIBOSOMAL_LARGE_SUBUNIT_ASSEMBLY

Organism: Homo sapiens
Source: MSigDB 2026.2.Hs, GO biological process

ribosomal large subunit assembly

Members (30):
- DHX30 (DExH-box helicase 30)
- EIF6 (eukaryotic translation initiation factor 6)
- BOP1 (BOP1 ribosomal biogenesis factor)
- GTPBP6 (GTP binding protein 6)
- TUFM (Tu translation elongation factor, mitochondrial)
- MALSU1 (mitochondrial assembly of ribosomal large subunit 1)
- RPL11 (ribosomal protein L11)
- MRM3 (mitochondrial rRNA methyltransferase 3)
- NOP53 (NOP53 ribosome biogenesis factor)
- NSUN2 (NOP2/Sun RNA methyltransferase 2)
- MRTO4 (MRT4 homolog, ribosome maturation factor)
- MTG2 (mitochondrial ribosome associated GTPase 2)
- RRS1 (regulator of ribosome synthesis 1)
- MIURF (mitochondrial elongation factor 1 upstream open reading frame)
- MDN1 (midasin AAA ATPase 1)
- RPL10L (ribosomal protein L10 like)
- NOP2 (NOP2 nucleolar protein)
- BRIX1 (biogenesis of ribosomes BRX1)
- NDUFAB1 (NADH:ubiquinone oxidoreductase subunit AB1)
- MRM2 (mitochondrial rRNA methyltransferase 2)
- MTERF4 (mitochondrial transcription termination factor 4)
- GTPBP10 (GTP binding protein 10)
- DDX28 (DEAD-box helicase 28)
- GTPBP8 (GTP binding protein 8)
- NSUN4 (NOP2/Sun RNA methyltransferase 4)
- FASTKD2 (FASTK mitochondrial RNA regulator 2)
- MTG1 (mitochondrial ribosome associated GTPase 1)
- RPF2 (ribosome production factor 2 homolog)
- RPL5 (ribosomal protein L5)
- RCC1L (RCC1 like)

Exact source: GO:0000027
